Organism: Sus scrofa
Source: Gene Ontology annotations
Aspect: biological process
Evidence codes: IEA electronic annotation

Genes annotated directly (1):
- GHRL (ghrelin and obestatin prepropeptide): involved in, IEA

GO term: positive regulation of circadian sleep/wake cycle, non-REM sleep
Any process that activates or increases the duration or quality of non-rapid eye movement (NREM) sleep.
Identifier: GO:0046010
Synonyms: positive regulation of non-REM sleep; up regulation of circadian sleep/wake cycle, non-REM sleep; up-regulation of circadian sleep/wake cycle, non-REM sleep; upregulation of circadian sleep/wake cycle, non-REM sleep
Parent terms: is a regulation of circadian sleep/wake cycle, non-REM sleep; is a positive regulation of circadian sleep/wake cycle, sleep
Regulates: positively regulates circadian sleep/wake cycle, non-REM sleep
